negative regulation of hydrogen peroxide-induced neuron intrinsic apoptotic signaling pathway (GO:1903384)
Mus musculus, miEAA, GO Annotations indirect mature

microRNAs (1):
mmu-miR-421-5p
